Organism: Homo sapiens
Source: Human Phenotype Ontology gene annotations

Genes with this phenotype in their diseases (4):
- NUP107 (nucleoporin 107): nephrotic syndrome, type 11 (OMIM:616730, very rare); Galloway-Mowat syndrome 7 (OMIM:618348, 1/5)
- COL7A1 (collagen type VII alpha 1 chain): Autosomal recessive generalized dystrophic epidermolysis bullosa, severe form (ORPHA:79408, occasional)
- SPRY2 (sprouty RTK signaling antagonist 2): IgA nephropathy, susceptibility to, 3 (OMIM:616818)
- MMP1 (matrix metallopeptidase 1): Autosomal recessive generalized dystrophic epidermolysis bullosa, severe form (ORPHA:79408, occasional)

Genes in whose patients this phenotype was looked for and not seen (1):
- UMOD (uromodulin): familial juvenile hyperuricemic nephropathy type 1 (OMIM:162000, 0/1)

Phenotype: IgA deposition in the glomerulus
The presence of immunoglobulin A deposits in the glomerulus.
Identifier: HP:0000794
Parent terms: is a Glomerular deposits
